Organism: Homo sapiens
Source: ChEA3 tissue library, liver
Content: genes co-expressed with the factor in samples of this tissue

Co-expressed genes (300):
ZNF174, ZNF550, GPN1, PARG, EXO5, LA16C-306E5.2, SLC30A5, RP11-23J9.7, RP11-27I1.4, BMS1, RP11-453E17.3, STRIP1, CENPN, PPP1R2, RP11-55J15.2, RIOX1, GS1-259H13.13, RP11-23J9.6, GLUD1P3, AC005255.3, PRIM2, RPSAP41, SMURF2P1, BEND3P1, WASHC2EP,
OBI1, RAB40A, CCL27, BMS1P4, ZFP90, PARGP1, MYLK4, RP11-43F13.1, AC092835.2, GAPDHS, CHFR, RP3-465N24.5, VPS11, ULK4P2, RP11-496H1.1, AC010547.9, RP11-848P1.9, WASHC2FP, RP11-58C22.1, FAM238B, CENPBD1P, RP11-392E22.5, RPL13AP6, AC018804.6, CTD-2666L21.1,
ZNF322, RPS4XP16, RP11-123K3.4, MRPS31P4, RP11-74C1.2, RCN1, MATN1, ST3GAL1P1, RP11-723O4.3, C1QTNF9B, ZNF518A, RP11-96L14.7, RP11-77K12.5, MIPEPP3, AC092798.2, AC213203.1, PAX9, FAM86EP, ZNF705EP, SCAMP1, PTCHD3P1, RP4-614O4.11, PFN1P6, RPL23AP51, RP11-307N16.6,
AC010642.2, CH17-478G19.2, DUXAP8, ZNF845, CTD-2313N18.7, RP11-382B18.5, ALG10, IFT70B, PCBP2P1, PDXDC1, H3P4, CSNK1G1, VMA12, RP11-145E5.5, AC243587.1, HMGN2P5, XX-FW81066F1.2, FAM91A3P, RP11-727A23.1, CASP8AP2, FAM238A, GPR61, YTHDF3, GLUD1P6, FER1L5,
DFFBP1, BMS1P7, TSSK1B, ZBTB45P1, RP11-100G15.12, ZNF267, RP13-210D15.4, RPL13AP7, ALX3, RP11-274B21.13, RPL23AP53, RP11-343C2.9, OR2C3, CTD-2547E10.6, IDI2, GJA9, RP11-369J21.13, SPINK7, FAM91A1, H3-7, LRRC74BNL, RP11-834C11.7, RPL23AP34, DEFB109D, FAM25A,
CHRNB2, ADAD2, RP11-50E11.2, BMS1P21, TMED7-TICAM2, RP5-1099D15.1, AP4B1, ENPP7P4, ERICH6, AC007228.8, HCG22, RP11-157L3.6, RP11-343C2.7, RP11-141C7.5, AC005779.2, RP11-84A14.6, HNRNPCP2, CCDC179, PSPC1P1, CCDC150P1, BP-2171C21.2, GPR79P, RP5-937E21.8, RPL23AP52, C3orf80,
HSFY2, PCBP2, OFD1P6Y, SCGB1A1, UBE2L2, SPDYE12, ZNRF2P2, RP11-6B6.3, RP11-403I13.4, CTD-2207L17.1, AC093724.2, ST13P5, RP11-508N22.9, RP11-25H11.1, RP11-795F19.5, RP11-407P15.1, SNRPCP3, RP11-303G3.6, FBP2, MYOT, RNF2P1, INHCAP, RP4-777O23.3, TEX12, CDRT15P1,
RP11-505K9.4, PPP1R2P2, ZNF705A, RBBP4P2, RP11-478C6.2, ADRB3, HNRNPA1P7, PGBD4P3, MLEC, CLCA4, CTC-250P20.2, RP11-551L14.8, RP11-342A23.1, C6orf47, PFN1P3, RP11-403I13.9, RP11-15B24.3, SUGT1P1, PFN1P4, ATE1OSP, ERCC8, C5orf67, API5P2, RP11-697N18.3, THAP9,
RPS21P4, SLC25A51, RP11-1221G12.2, RP11-475I24.9, RP11-611O2.3, CTD-2285G11.1, AC023908.1, NUS1P2, CALML3, PMM2, AC018735.1, BMS1P3, TRIM26BP, RP11-266K4.1, SPDYE18, AC007389.1, MRPS31P5, MED27, RPL13AP25, MUC22, CLDN34, RP11-73B2.6, AC000095.12, MRPL35P3, RPL13P6,
IMPA1P1, RP11-741G21.1, RP11-885B4.2, RP11-212P7.1, ANTXRLP1, NFATC3, RP11-346J10.2, ESRRAP2, AP002884.2, FAM90A26, AF011889.5, AL365273.1, FRG2KP, ANKRD7, OR5BT1P, LINC00674, PSMB3P2, FAM25BP, PKD1L3, CLCP1, RP11-605P22.1, CCPG1, RP11-402G3.3, HMGB3P20, FADS2B,
TSTD3P, DCP1A, AC027682.1, SLC6A21P, TBC1D26, EAF1, RP4-665N4.4, ASB15, RP11-206L10.8, TDH, PDE4DIPP4, PPP1R2B, ULK4P1, SUGT1P3, OR2A1, ZP3RP, HAPSTR1, RP11-143H17.1, HNRNPA1P62, TSSK2, AC130709.1, LRRC77P, RP11-104G3.2, CSPG4P11, GCSHP3,
UBXN8, AC004381.8, RP11-10G12.2, BEND3P3, RP11-69H7.2, ZNF883, OOSP1, AC144568.4, LMAN1L, RP11-128B16.5, RP11-330M2.4, RP11-295P9.13, RP11-15H20.8, IFITM4P, MED28P7, FGF10, RP11-119J18.1, GNRHR, CA5B, CRNN, OR6M3P, OR6E1P, UCHL3, RP11-260N14.1, TRGV1

Transcription factor: ZSCAN32 (zinc finger and SCAN domain containing 32)
